Chromosome 1, monosomy 1p
Homo sapiens, DisGeNET, all sources

UMLS: C0795796
Class: Disease or Syndrome

Score below 0.1, mostly text-mined (6):
- IDH1 (isocitrate dehydrogenase (NADP(+)) 1)
- MYCN (MYCN proto-oncogene, bHLH transcription factor)
- ALPL (alkaline phosphatase, biomineralization associated)
- ERBB2 (erb-b2 receptor tyrosine kinase 2)
- IDH2 (isocitrate dehydrogenase (NADP(+)) 2)
- TP53 (tumor protein p53)
